# OPC 4392

Organism: Homo sapiens
Source: Probes & Drugs

Targets (5):
- DRD2 (dopamine receptor D2): biochemical pActivity 7.74
- DRD3 (dopamine receptor D3): biochemical pActivity 7.42
- DRD4 (dopamine receptor D4): biochemical pActivity 6.55
- HTR6 (5-hydroxytryptamine receptor 6): agonist; biochemical pActivity 6.17
- HTR7 (5-hydroxytryptamine receptor 7): agonist; biochemical pActivity 7.66
